FBXW7 (Homo sapiens): relations recorded in curated interaction databases (part 1 of 2)

FBXW7 interacts with AARS1 (BioGRID) [PMID 33658012]; AARS2 (BioGRID) [PMID 33658012]; ABCD3 (BioGRID) [PMID 33658012]; ABCF1 (BioGRID) [PMID 33658012]; ABCF2 (BioGRID) [PMID 33658012]; ACAD9 (BioGRID) [PMID 33658012]; ACAT1 (BioGRID) [PMID 33658012]; ACD (BioGRID) [PMID 33086033]; ACLY (BioGRID) [PMID 25720964, 29346117]; ACTL6A (BioGRID) [PMID 33658012, 36159747]; ACTR2 (BioGRID) [PMID 25720964, 29346117]; ADAR (BioGRID) [PMID 33658012]; AFG3L2 (BioGRID) [PMID 33658012]; AGER (BioGRID) [PMID 32124957]; AHNAK (BioGRID) [PMID 33658012]; AHSG (BioGRID) [PMID 29475832]; AIFM1 (BioGRID) [PMID 33658012]; AIMP1 (BioGRID) [PMID 33658012]; AKAP13 (BioGRID) [PMID 33658012]; AKT1 (IntAct/BioGRID) [PMID 24412244]; ALB (BioGRID) [PMID 29408378]; ALDH18A1 (BioGRID) [PMID 33658012]; ALDOA (BioGRID) [PMID 36159747]; ALYREF (BioGRID) [PMID 33658012]; ANGPTL4 (IntAct/BioGRID) [PMID 25640309].
FBXW7 interacts with ANKHD1 (BioGRID) [PMID 33658012]; ANKRD40 (IntAct) [PMID 34591642]; ANKZF1 (BioGRID) [PMID 33658012]; ANP32B (IntAct/BioGRID) [PMID 24412244]; ANXA1 (BioGRID) [PMID 36159747]; AP1G1 (BioGRID) [PMID 33658012]; AP1M1 (BioGRID) [PMID 33658012]; AP2A1 (BioGRID) [PMID 36159747]; AP2B1 (BioGRID) [PMID 33658012]; AP3D1 (BioGRID) [PMID 25720964, 33658012]; ARCN1 (BioGRID) [PMID 33658012]; ARHGDIA (BioGRID) [PMID 28772241]; ARHGEF1 (BioGRID) [PMID 33658012]; ARHGEF10 (BioGRID) [PMID 33658012]; ARHGEF2 (BioGRID) [PMID 33658012]; ARHGEF7 (BioGRID) [PMID 33658012]; ARID4B (BioGRID) [PMID 25720964]; ARIH1 (BioGRID) [PMID 31285543, 33658012]; ARL6IP1 (IntAct/BioGRID/HPRD) [PMID 16169070]; ARPC1B (BioGRID) [PMID 36159747]; ASCC1 (BioGRID) [PMID 33658012]; ASCC3 (BioGRID) [PMID 33658012]; ASH2L (BioGRID) [PMID 32350066, 36395886]; ASPH (BioGRID) [PMID 33658012]; ATG16L2 (BioGRID) [PMID 25720964].
FBXW7 interacts with ATG5 (BioGRID) [PMID 34755101]; ATP2A2 (BioGRID) [PMID 33658012]; ATP5F1A (BioGRID) [PMID 33658012]; ATP5F1B (BioGRID) [PMID 33658012]; ATP5F1C (BioGRID) [PMID 33658012]; ATP5MF (BioGRID) [PMID 29346117]; ATP5MG (BioGRID) [PMID 33658012]; ATP5PB (BioGRID) [PMID 33658012]; ATP5PD (BioGRID/HPRD) [PMID 16169070, 33658012]; ATP5PO (BioGRID) [PMID 33658012]; AURKA (BioGRID) [PMID 19111882, 22513362, 28209614, 33086033, 33824269]; AURKB (BioGRID) [PMID 23095493, 31285543]; BAZ1B (BioGRID) [PMID 33658012]; BCAS2 (BioGRID) [PMID 25720964, 29346117]; BCAS3 (IntAct/BioGRID) [PMID 25640309]; BCAS4 (BioGRID) [PMID 25640309]; BCKDK (BioGRID) [PMID 33658012]; BCLAF1 (BioGRID) [PMID 33658012]; BECN1 (BioGRID) [PMID 33658012]; BEX1 (IntAct/BioGRID) [PMID 25640309]; BGN (BioGRID) [PMID 35273678]; BLM (BioGRID) [PMID 23750012, 30044990]; BRAF (BioGRID) [PMID 26898828]; BRD2 (BioGRID) [PMID 33658012]; BRSK1 (IntAct/BioGRID) [PMID 32707033].
FBXW7 interacts with BTG1 (BioGRID) [PMID 22975506]; C1QBP (BioGRID) [PMID 36159747]; C1orf35 (BioGRID) [PMID 33658012]; C3 (BioGRID) [PMID 33658012]; C7orf50 (BioGRID) [PMID 33658012]; CAD (BioGRID) [PMID 33658012]; CALM1 (BioGRID) [PMID 33658012]; CALM2 (BioGRID) [PMID 33658012]; CALM3 (BioGRID) [PMID 33658012]; CALU (BioGRID) [PMID 33658012]; CANX (BioGRID) [PMID 33658012]; CARM1 (BioGRID) [PMID 33658012]; CAV1 (BioGRID) [PMID 36159747]; CAVIN3 (BioGRID) [PMID 33658012]; CBX8 (BioGRID) [PMID 33658012]; CCDC137 (BioGRID) [PMID 33658012]; CCDC47 (BioGRID) [PMID 33658012]; CCDC6 (IntAct/BioGRID) [PMID 23108047, 25885523]; CCDC65 (BioGRID) [PMID 34335983, 35844805]; CCDC86 (BioGRID) [PMID 33658012]; CCNC (BioGRID) [PMID 23322298]; CCNE1 (BIND/IntAct/BioGRID) [PMID 11533444, 11565034, 14536078, 14739463, 14999283, 15364936 and 20 more]; CCNE2 (BioGRID) [PMID 19084516]; CCNL1 (BioGRID) [PMID 36278408]; CCT2 (BioGRID) [PMID 33658012].
FBXW7 interacts with CCT3 (BioGRID) [PMID 25720964, 33658012]; CCT6A (BioGRID) [PMID 33658012]; CDC34 (BioGRID) [PMID 19084516]; CDC42BPB (BioGRID) [PMID 33658012]; CDK1 (BioGRID) [PMID 33658012]; CDK11A (BioGRID) [PMID 33658012]; CDK2 (IntAct/BioGRID) [PMID 23082202]; CDK8 (BioGRID) [PMID 25720964]; CDX2 (BioGRID) [PMID 27470268]; CEBPD (BioGRID) [PMID 23575666]; CEBPZ (BioGRID) [PMID 25720964]; CENPV (BioGRID) [PMID 33658012]; CEP170 (BioGRID) [PMID 33658012]; CEP170B (BioGRID) [PMID 33658012]; CEP78 (BioGRID) [PMID 33658012]; CFL1 (BioGRID) [PMID 33658012]; CGGBP1 (BioGRID) [PMID 33658012]; CHD1 (BioGRID) [PMID 33658012]; CHD4 (BioGRID) [PMID 29346117, 33658012]; CHD6 (BioGRID) [PMID 36473865]; CHTOP (BioGRID) [PMID 33658012]; CHUK (HPRD) [PMID 14743216]; CKAP4 (BioGRID) [PMID 33658012]; CLASP1 (BioGRID) [PMID 25720964]; CLTA (BioGRID) [PMID 33658012].
FBXW7 interacts with CLTC (BioGRID) [PMID 33658012]; CNP (BioGRID) [PMID 33658012]; COLGALT1 (BioGRID) [PMID 33658012]; COPA (BioGRID) [PMID 33658012]; COPB1 (BioGRID) [PMID 33658012]; COPE (BioGRID) [PMID 33658012]; COPG1 (BioGRID) [PMID 33658012]; COPZ1 (BioGRID) [PMID 33658012]; CPSF3 (BioGRID) [PMID 25720964]; CREB3L1 (IntAct/BioGRID) [PMID 28514442, 33961781]; CREB3L2 (BioGRID) [PMID 25720964]; CRIP2 (BioGRID) [PMID 33658012]; CRY2 (BioGRID) [PMID 25855785, 32776544]; CSE1L (BioGRID) [PMID 29346117]; CSF3R (BioGRID) [PMID 23820376]; CSNK1A1 (BioGRID) [PMID 29346117]; CSNK1A1L (BioGRID) [PMID 25720964]; CSNK2A2 (BioGRID) [PMID 33658012]; CSNK2B (BioGRID) [PMID 33658012]; CSRP2 (BioGRID) [PMID 33658012]; CTCF (BioGRID) [PMID 33658012]; CTH (BioGRID) [PMID 36159747]; CTNNB1 (BioGRID) [PMID 27485116]; CTNND1 (BioGRID) [PMID 33658012]; CUL1 (IntAct/BioGRID/HPRD) [PMID 11565034, 11585921, 14603323, 21145461, 21205095, 22388891 and 21 more].
FBXW7 interacts with CUL4B (BioGRID) [PMID 33658012]; CUL7 (BioGRID) [PMID 12904573]; CWF19L1 (BioGRID) [PMID 33658012]; CXCR6 (BioGRID) [PMID 33658012]; CYP21A2 (BIND) [PMID 14739463]; DAB2IP (BioGRID) [PMID 24912918]; DAP3 (BioGRID) [PMID 33658012]; DARS1 (BioGRID) [PMID 33658012]; DCLRE1C (BioGRID) [PMID 19423708]; DCTN1 (BioGRID) [PMID 33658012]; DDX1 (BioGRID) [PMID 33658012]; DDX17 (BioGRID) [PMID 25720964, 33658012]; DDX21 (BioGRID) [PMID 33658012]; DDX24 (BioGRID) [PMID 29346117]; DDX39A (BioGRID) [PMID 25720964, 29346117]; DDX3X (BioGRID) [PMID 33658012, 36159747]; DDX41 (BioGRID) [PMID 33658012]; DEK (BioGRID) [PMID 29346117]; DEPTOR (BioGRID) [PMID 22017876]; DHRS2 (BioGRID) [PMID 33658012]; DHX16 (BioGRID) [PMID 33658012]; DHX30 (BioGRID) [PMID 33658012]; DHX57 (BioGRID) [PMID 33658012]; DHX9 (BioGRID) [PMID 33658012]; DIDO1 (BioGRID) [PMID 33658012].
FBXW7 interacts with DIMT1 (BioGRID) [PMID 33658012]; DIS3 (BioGRID) [PMID 33658012]; DISC1 (BioGRID) [PMID 28727686]; DKC1 (BioGRID) [PMID 33658012]; DNAJA1 (BioGRID) [PMID 33658012]; DNAJA2 (BioGRID) [PMID 33658012]; DNAJB6 (BioGRID) [PMID 29346117, 33658012]; DNAJC13 (BioGRID) [PMID 33658012]; DNAJC9 (BioGRID) [PMID 33658012]; DNM1L (BioGRID) [PMID 33658012]; DNM2 (BioGRID) [PMID 33658012]; DNMT1 (BioGRID) [PMID 33658012]; DOCK7 (BioGRID) [PMID 33658012]; DPM1 (BioGRID) [PMID 25720964, 29346117, 33658012]; DPY30 (BioGRID) [PMID 32350066]; DRG1 (BioGRID) [PMID 33658012]; DVL1 (IntAct/BioGRID) [PMID 24412244]; DYNC1H1 (BioGRID) [PMID 33658012]; DYRK1A (BioGRID) [PMID 33658012]; EBNA1BP2 (BioGRID) [PMID 21220517]; ECHDC1 (BioGRID) [PMID 33658012]; EEA1 (BioGRID) [PMID 33658012]; EEF1B2 (BioGRID) [PMID 33658012]; EEF1D (BioGRID) [PMID 33658012]; EEF1E1 (BioGRID) [PMID 33658012].
FBXW7 interacts with EEF1G (BioGRID) [PMID 33658012]; EEF2 (BioGRID) [PMID 33658012]; EEFSEC (BioGRID) [PMID 33658012]; EFHD2 (BioGRID) [PMID 33658012]; EGLN2 (BioGRID) [PMID 28036276]; EGR1 (BioGRID) [PMID 36240645]; EHD2 (BioGRID) [PMID 33658012]; EHMT2 (BioGRID) [PMID 33658012]; EIF2AK2 (BioGRID) [PMID 33658012]; EIF2AK4 (BioGRID) [PMID 33658012]; EIF2B4 (BioGRID) [PMID 29346117, 33658012]; EIF2B5 (BioGRID) [PMID 33658012]; EIF2S1 (BioGRID) [PMID 33658012]; EIF2S2 (BioGRID) [PMID 33658012]; EIF2S3 (BioGRID) [PMID 33658012]; EIF3D (BioGRID) [PMID 33658012]; EIF3E (IntAct/BioGRID) [PMID 20890303]; EIF3F (BioGRID) [PMID 29346117]; EIF4A1 (BioGRID) [PMID 33658012]; EIF4E2 (BioGRID) [PMID 33658012]; EIF4G1 (BioGRID) [PMID 29346117]; EIF5B (BioGRID) [PMID 29346117, 33658012]; ELP1 (BioGRID) [PMID 33658012]; ELP3 (BioGRID) [PMID 33658012]; EMD (BioGRID) [PMID 33658012].
FBXW7 interacts with ENDOG (BioGRID) [PMID 33658012]; ENKUR (BioGRID) [PMID 36448053]; ENO1 (BioGRID) [PMID 26097998, 33658012, 34335983]; EP400 (BioGRID) [PMID 25720964]; EPRS1 (BioGRID) [PMID 33658012]; EPS8L2 (BioGRID) [PMID 33658012]; ERAL1 (BioGRID) [PMID 33658012]; ERBB2 (BioGRID) [PMID 33658012]; EXOC3 (BioGRID) [PMID 33658012]; EXOC4 (BioGRID) [PMID 33658012]; EXOSC10 (BioGRID) [PMID 33658012]; EXOSC3 (BioGRID) [PMID 33658012]; EXOSC4 (BioGRID) [PMID 33658012]; EXOSC6 (BioGRID) [PMID 33658012]; EXT1 (IntAct/BioGRID) [PMID 27229929]; EYA1 (BioGRID) [PMID 24752894, 27795300]; EZH2 (BioGRID) [PMID 28242758]; FAAP20 (BioGRID) [PMID 27232758, 30789902]; FAF2 (BioGRID) [PMID 33658012]; FAM111A (IntAct) [PMID 34591642]; FAM120A (BioGRID) [PMID 33658012]; FAM120C (BioGRID) [PMID 33658012]; FAM167A (BioGRID) [PMID 33658012]; FAM83D (BioGRID) [PMID 24344117]; FAM91A1 (BioGRID) [PMID 33658012].
FBXW7 interacts with FAM98B (BioGRID) [PMID 33658012]; FANCC (IntAct/BioGRID) [PMID 24412244]; FBL (BioGRID) [PMID 33658012]; FBP1 (IntAct/BioGRID) [PMID 24412244, 34298040]; FBP2 (IntAct/BioGRID) [PMID 24412244]; FBXO45 (IntAct/BioGRID) [PMID 25720964, 28514442, 31285543, 33961781]; FBXW2 (IntAct/BioGRID) [PMID 28514442, 33961781]; FECH (BioGRID) [PMID 33658012]; FKBP4 (BioGRID) [PMID 29346117]; FKBP5 (BioGRID) [PMID 25720964]; FKBP8 (BioGRID) [PMID 29346117]; FLG (BioGRID) [PMID 33658012]; FLII (BioGRID) [PMID 33658012]; FLNA (BioGRID) [PMID 33658012]; FMNL2 (BioGRID) [PMID 33658012]; FMR1 (BioGRID) [PMID 25720964, 29346117, 33658012]; FOXM1 (BioGRID) [PMID 26912724]; FOXP2 (BioGRID) [PMID 29346117]; FXR1 (BioGRID) [PMID 33658012]; G3BP1 (BioGRID) [PMID 33658012]; GALK1 (BioGRID) [PMID 29346117, 33658012]; GALNT12 (IntAct/BioGRID) [PMID 24412244]; GANAB (BioGRID) [PMID 33658012]; GAR1 (BioGRID) [PMID 33658012]; GART (BioGRID) [PMID 33658012].
FBXW7 interacts with GATA2 (BioGRID) [PMID 25670854]; GATA3 (BioGRID) [PMID 24820417]; GATD3 (BioGRID) [PMID 33658012]; GCN1 (BioGRID) [PMID 33658012]; GFI1 (BioGRID) [PMID 31289136]; GFPT1 (BioGRID) [PMID 33658012]; GFPT2 (BioGRID) [PMID 25720964]; GIGYF2 (BioGRID) [PMID 33658012]; GIT1 (BioGRID) [PMID 33658012]; GIT2 (BioGRID) [PMID 33658012]; GLMN (BioGRID) [PMID 22405651]; GLYR1 (BioGRID) [PMID 33658012]; GNE (BioGRID) [PMID 33658012]; GNL3 (BioGRID) [PMID 33658012]; GOLGA2 (BioGRID) [PMID 33658012]; GOPC (BioGRID) [PMID 33658012]; GPATCH4 (BioGRID) [PMID 33658012]; GSK3B (BioGRID) [PMID 22513362]; GTF2E2 (BioGRID) [PMID 33658012]; GTF2F2 (BioGRID) [PMID 33658012]; GTF2H2 (BioGRID) [PMID 33658012]; GTF2H2C (BioGRID) [PMID 33658012]; GTF2H2C_2 (BioGRID) [PMID 33658012]; GTF3C1 (BioGRID) [PMID 33658012]; GTF3C2 (BioGRID) [PMID 25720964, 33658012].
FBXW7 interacts with GTF3C3 (BioGRID) [PMID 33658012]; GTF3C5 (BioGRID) [PMID 33658012]; GTPBP4 (BioGRID) [PMID 33658012]; GULP1 (BioGRID) [PMID 36159747]; H1-10 (BioGRID) [PMID 33658012]; H1-4 (BioGRID) [PMID 25720964]; H1-5 (BioGRID) [PMID 33658012]; H2AC7 (BioGRID) [PMID 25720964]; H2BC21 (BioGRID) [PMID 33658012]; H4C1 (BioGRID) [PMID 33658012]; H4C11 (BioGRID) [PMID 33658012]; H4C12 (BioGRID) [PMID 33658012]; H4C13 (BioGRID) [PMID 33658012]; H4C14 (BioGRID) [PMID 33658012]; H4C15 (BioGRID) [PMID 33658012]; H4C16 (BioGRID) [PMID 33658012]; H4C2 (BioGRID) [PMID 33658012]; H4C3 (BioGRID) [PMID 33658012]; H4C4 (BioGRID) [PMID 33658012]; H4C5 (BioGRID) [PMID 33658012]; H4C6 (BioGRID) [PMID 33658012]; H4C8 (BioGRID) [PMID 33658012]; H4C9 (BioGRID) [PMID 33658012]; HACD3 (BioGRID) [PMID 33658012]; HADHA (BioGRID) [PMID 25720964].
FBXW7 interacts with HBP1 (BioGRID) [PMID 16169070]; HDAC2 (BioGRID) [PMID 29346117]; HDAC7 (BioGRID) [PMID 34288252]; HDGFL2 (BioGRID) [PMID 33658012]; HDHD5 (BioGRID) [PMID 33658012]; HDLBP (BioGRID) [PMID 33658012]; HECTD1 (BioGRID) [PMID 25720964, 29346117]; HELLS (BioGRID) [PMID 33658012]; HEMGN (IntAct/BioGRID) [PMID 24412244]; HERC2 (BioGRID) [PMID 29346117]; HERC5 (BioGRID) [PMID 33658012]; HEY1 (HPRD) [PMID 11585921]; HIF1A (BioGRID) [PMID 21964756]; HIPK2 (BioGRID/HPRD) [PMID 18765672]; HLA-C (BioGRID) [PMID 33658012]; HMG20A (BioGRID) [PMID 33658012]; HNRNPA0 (BioGRID) [PMID 33658012]; HNRNPA1 (BioGRID) [PMID 33658012]; HNRNPA2B1 (BioGRID) [PMID 33658012]; HNRNPA3 (BioGRID) [PMID 33658012]; HNRNPC (BioGRID) [PMID 33658012]; HNRNPD (BioGRID) [PMID 35391558]; HNRNPF (BioGRID) [PMID 33658012]; HNRNPH1 (BioGRID) [PMID 33086033]; HNRNPH2 (BioGRID) [PMID 33658012].
FBXW7 interacts with HNRNPK (BioGRID) [PMID 28423622]; HNRNPL (BioGRID) [PMID 33658012]; HNRNPM (BioGRID) [PMID 33658012]; HNRNPUL1 (BioGRID) [PMID 33658012]; HP1BP3 (BioGRID) [PMID 33658012]; HRAS (IntAct/BioGRID) [PMID 24412244]; HSF1 (BioGRID) [PMID 25720964, 31244938, 31409638]; HSP90AA1 (BioGRID) [PMID 22939624]; HSP90AB1 (IntAct) [PMID 22939624]; HSP90B1 (BioGRID) [PMID 33658012]; HSPA1A (BioGRID) [PMID 33658012]; HSPA1B (BioGRID) [PMID 33658012]; HSPA7 (BioGRID) [PMID 33658012]; HSPA8 (BioGRID) [PMID 29408378, 33658012]; HSPG2 (BioGRID) [PMID 33658012]; HUWE1 (BioGRID) [PMID 29346117]; IARS1 (BioGRID) [PMID 29346117, 33658012]; IDH3B (BioGRID) [PMID 33658012]; IDH3G (BioGRID) [PMID 33658012]; IFI16 (BioGRID) [PMID 33658012]; IGF2BP2 (BioGRID) [PMID 33658012]; IGF2BP3 (BioGRID) [PMID 33658012]; IGFBP3 (IntAct/BioGRID) [PMID 24412244]; IKBKB (HPRD) [PMID 14743216]; IKBKG (HPRD) [PMID 14743216].
FBXW7 interacts with IL24 (IntAct/BioGRID) [PMID 25640309]; ILF2 (BioGRID) [PMID 33658012]; ILK (BioGRID) [PMID 33658012]; IPO4 (BioGRID) [PMID 25720964]; IPO7 (BioGRID) [PMID 33658012]; IPO9 (BioGRID) [PMID 33658012]; IRF1 (BioGRID) [PMID 30854564]; JAG1 (BioGRID) [PMID 21820430]; JAK1 (BioGRID) [PMID 33658012]; JTB (BIND) [PMID 15070733]; JUN (BIND/BioGRID/HPRD) [PMID 14739463, 16023596, 28036276, 29225075, 29346117, 30044990 and 3 more]; JUP (BioGRID) [PMID 29408378, 33658012]; KANK2 (BioGRID) [PMID 33658012]; KARS1 (BioGRID) [PMID 33658012]; KAT7 (BioGRID) [PMID 33658012]; KCTD17 (BioGRID) [PMID 36159747]; KCTD2 (BioGRID) [PMID 36159747]; KCTD5 (BioGRID) [PMID 36159747]; KDM1A (BioGRID) [PMID 31152129]; KDM6A (BioGRID) [PMID 32350066, 36395886]; KIAA1549 (BioGRID) [PMID 26898828]; KIF1C (BioGRID) [PMID 33658012]; KIF23 (BioGRID) [PMID 33658012]; KLF10 (BioGRID) [PMID 29198712]; KLF2 (BioGRID) [PMID 23507969].
FBXW7 interacts with KLF5 (BioGRID) [PMID 20388706, 20484041, 24398687, 29074464, 33078455, 33972717]; KMT2A (BioGRID) [PMID 29346117, 33658012]; KMT2D (BioGRID) [PMID 32350066, 36395886]; KNOP1 (BioGRID) [PMID 33658012]; KPNA3 (BioGRID) [PMID 33658012]; KPNB1 (BioGRID) [PMID 29346117]; KPRP (BioGRID) [PMID 36159747]; KTN1 (BioGRID) [PMID 33658012]; LAMB3 (BioGRID) [PMID 33658012]; LARP1 (BioGRID) [PMID 33658012]; LARS1 (BioGRID) [PMID 29346117]; LBR (BioGRID) [PMID 33658012]; LDHA (BioGRID) [PMID 33658012, 35359405]; LGALS7 (BioGRID) [PMID 33658012]; LGALS7B (BioGRID) [PMID 33658012]; LIG4 (BioGRID) [PMID 26774286]; LINGO1 (IntAct/BioGRID/HPRD) [PMID 16169070]; LMNA (BioGRID) [PMID 33658012, 36159747]; LONP1 (BioGRID) [PMID 33658012]; LPCAT1 (BioGRID) [PMID 33658012]; LPP (BioGRID) [PMID 33658012]; LRCH3 (BioGRID) [PMID 33658012]; LRPPRC (BioGRID) [PMID 33658012]; LRRC47 (BioGRID) [PMID 33658012]; LSM14B (BioGRID) [PMID 33658012].
FBXW7 interacts with LTV1 (BioGRID) [PMID 33658012]; LUC7L (BioGRID) [PMID 29346117, 33658012]; LUC7L3 (BioGRID) [PMID 33658012]; LUZP1 (BioGRID) [PMID 33658012]; LYAR (BioGRID) [PMID 33658012]; MACF1 (BioGRID) [PMID 33658012]; MAGEA1 (BioGRID) [PMID 28459460]; MAGEC2 (BioGRID) [PMID 26540345]; MAGED2 (BioGRID) [PMID 29346117]; MAGEF1 (BioGRID) [PMID 25720964]; MAGT1 (BioGRID) [PMID 33658012]; MAIP1 (BioGRID) [PMID 33658012]; MALAT1 (BioGRID) [PMID 32776544]; MAP2K1 (IntAct/BioGRID) [PMID 24412244]; MAP3K14 (HPRD) [PMID 14743216]; MAP3K7 (BioGRID) [PMID 33962073]; MAP4K1 (BioGRID) [PMID 24362026]; MAP4K4 (BioGRID) [PMID 33658012]; MAP7D1 (BioGRID) [PMID 25720964]; MAPK3 (BioGRID) [PMID 24412244, 25753158]; MAPKAPK3 (IntAct) [PMID 24412244]; MARS1 (BioGRID) [PMID 29346117]; MATR3 (BioGRID) [PMID 33658012]; MAX (BioGRID) [PMID 25720964]; MBD1 (BioGRID) [PMID 33658012].
FBXW7 interacts with MCL1 (BioGRID) [PMID 22608923, 28202514, 28522751, 28619760, 32081857, 32276600 and 4 more]; MCM2 (BioGRID) [PMID 33658012]; MCM3 (BioGRID) [PMID 29346117]; MCM6 (BioGRID) [PMID 33658012]; MCM7 (BioGRID) [PMID 29346117]; MDM2 (IntAct) [PMID 20708156]; MECOM (BioGRID) [PMID 33658012]; MED1 (BioGRID) [PMID 23322298, 25720964]; MED10 (BioGRID) [PMID 23322298, 33961781]; MED11 (BioGRID) [PMID 23322298, 25720964]; MED12 (BioGRID) [PMID 23322298, 25720964]; MED13 (BioGRID) [PMID 23322298, 25720964, 26091241, 31285543]; MED13L (BioGRID) [PMID 23322298, 25720964, 26091241, 31285543]; MED14 (BioGRID) [PMID 23322298, 25720964]; MED15 (BioGRID) [PMID 23322298]; MED16 (BioGRID) [PMID 23322298, 25720964]; MED17 (BioGRID) [PMID 23322298, 25720964]; MED19 (BioGRID) [PMID 23322298]; MED20 (BioGRID) [PMID 23322298]; MED21 (BioGRID) [PMID 23322298, 25720964]; MED22 (BioGRID) [PMID 23322298]; MED23 (BioGRID) [PMID 23322298]; MED24 (BioGRID) [PMID 23322298, 25720964]; MED27 (BioGRID) [PMID 23322298]; MED28 (BioGRID) [PMID 23322298, 33961781].
FBXW7 interacts with MED29 (BioGRID) [PMID 23322298]; MED30 (BioGRID) [PMID 23322298]; MED31 (BioGRID) [PMID 23322298]; MED4 (BioGRID) [PMID 23322298, 25720964]; MED6 (BioGRID) [PMID 23322298, 25720964]; MED8 (BioGRID) [PMID 23322298, 25720964]; MED9 (BioGRID) [PMID 23322298]; MFF (BioGRID) [PMID 29346117, 33658012]; MLST8 (BioGRID) [PMID 34741373]; MMS22L (IntAct/BioGRID/HPRD) [PMID 16169070]; MOGS (BioGRID) [PMID 33658012]; MORF4L2 (BioGRID) [PMID 25720964]; MOV10 (BioGRID) [PMID 22658674]; MPRIP (BioGRID) [PMID 33658012]; MRE11 (BioGRID) [PMID 29346117, 33658012]; MRPL11 (BioGRID) [PMID 33658012]; MRPL16 (BioGRID) [PMID 33658012]; MRPL22 (BioGRID) [PMID 33658012]; MRPL48 (BioGRID) [PMID 33658012]; MRPS14 (BioGRID) [PMID 33658012]; MRPS31 (BioGRID) [PMID 33658012]; MRPS5 (BioGRID) [PMID 33658012]; MRPS7 (BioGRID) [PMID 33658012]; MRPS9 (BioGRID) [PMID 33658012]; MRTO4 (BioGRID) [PMID 33658012].
FBXW7 interacts with MSH6 (BioGRID) [PMID 29346117, 33658012]; MSN (BioGRID) [PMID 33658012]; MTCH2 (BioGRID) [PMID 29346117]; MTCL1 (BioGRID) [PMID 33658012]; MTDH (BioGRID) [PMID 33658012]; MTHFD1 (BioGRID) [PMID 33658012]; MTOR (BioGRID) [PMID 18787170, 29346117, 31285543, 33086033, 33291075, 33676386 and 1 more]; MVP (BioGRID) [PMID 33658012]; MYB (BioGRID/HPRD) [PMID 18765672, 21092141]; MYBBP1A (BioGRID) [PMID 33658012]; MYC (BIND/IntAct/BioGRID/HPRD) [PMID 15103331, 15150404, 15498494, 16023596, 17157259, 17314511 and 31 more]; MYCBP2 (IntAct/BioGRID) [PMID 25720964, 28514442, 29346117, 31285543, 33961781, 34591642]; MYCN (IntAct/BioGRID) [PMID 19111882, 27837025, 35013218]; MYH10 (BioGRID) [PMID 33658012]; MYH14 (BioGRID) [PMID 33658012]; MYH9 (BioGRID) [PMID 33658012]; MYL12A (BioGRID) [PMID 33658012]; MYL6 (BioGRID) [PMID 33658012]; MYL6B (BioGRID) [PMID 33658012]; MYO18A (BioGRID) [PMID 33658012]; MYO1B (BioGRID) [PMID 33658012]; MYO1C (BioGRID) [PMID 36159747]; MYO1E (BioGRID) [PMID 33658012]; MYO5A (BioGRID) [PMID 25720964]; MYO9B (BioGRID) [PMID 33658012].